NTPCR
Homo sapiens, miEAA, miRTarBase mature

microRNAs (11):
- hsa-miR-135b-3p
- hsa-miR-24-3p
- hsa-miR-3674
- hsa-miR-383-3p
- hsa-miR-3929
- hsa-miR-4284
- hsa-miR-4478
- hsa-miR-564
- hsa-miR-6806-5p
- hsa-miR-7977
- hsa-miR-92a-3p
